Organism: Homo sapiens
Source: Enrichr library huMAP
Set type: proteins that physically interact with the named protein or belong to its complex
Resource: http://proteincomplexes.org/

Genes (75):
- ATP5F1A (ATP synthase F1 subunit alpha)
- BTF3 (basic transcription factor 3)
- EBNA1BP2 (EBNA1 binding protein 2)
- EEF1A1 (eukaryotic translation elongation factor 1 alpha 1)
- EEF2 (eukaryotic translation elongation factor 2)
- FAU (FAU ubiquitin like and ribosomal protein S30 fusion)
- FBL (fibrillarin rRNA 2'-O-methyltransferase)
- HNRNPU (heterogeneous nuclear ribonucleoprotein U)
- HSP90AB1 (heat shock protein 90 alpha family class B member 1)
- NAP1L1 (nucleosome assembly protein 1 like 1)
- NHP2 (NHP2 ribonucleoprotein)
- NOP10 (NOP10 ribonucleoprotein)
- NOP58 (NOP58 ribonucleoprotein)
- PABPC1 (poly(A) binding protein cytoplasmic 1)
- PES1 (pescadillo ribosomal biogenesis factor 1)
- RACK1 (receptor for activated C kinase 1)
- RPF2 (ribosome production factor 2 homolog)
- RPL10 (ribosomal protein L10)
- RPL10A (ribosomal protein L10a)
- RPL11 (ribosomal protein L11)
- RPL12 (ribosomal protein L12)
- RPL13 (ribosomal protein L13)
- RPL14 (ribosomal protein L14)
- RPL15 (ribosomal protein L15)
- RPL18 (ribosomal protein L18)
- RPL21 (ribosomal protein L21)
- RPL22 (ribosomal protein L22)
- RPL22L1 (ribosomal protein L22 like 1)
- RPL23 (ribosomal protein L23)
- RPL23A (ribosomal protein L23a)
- RPL24 (ribosomal protein L24)
- RPL26 (ribosomal protein L26)
- RPL26L1 (ribosomal protein L26 like 1)
- RPL27 (ribosomal protein L27)
- RPL27A (ribosomal protein L27a)
- RPL3 (ribosomal protein L3)
- RPL30 (ribosomal protein L30)
- RPL34 (ribosomal protein L34)
- RPL35 (ribosomal protein L35)
- RPL35A (ribosomal protein L35a)
- RPL36 (ribosomal protein L36)
- RPL6 (ribosomal protein L6)
- RPL7 (ribosomal protein L7)
- RPL7A (ribosomal protein L7a)
- RPL9 (ribosomal protein L9)
- RPLP0 (ribosomal protein lateral stalk subunit P0)
- RPLP2 (ribosomal protein lateral stalk subunit P2)
- RPS11 (ribosomal protein S11)
- RPS12 (ribosomal protein S12)
- RPS13 (ribosomal protein S13)
- RPS14 (ribosomal protein S14)
- RPS15 (ribosomal protein S15)
- RPS15A (ribosomal protein S15a)
- RPS19 (ribosomal protein S19)
- RPS20 (ribosomal protein S20)
- RPS23 (ribosomal protein S23)
- RPS25 (ribosomal protein S25)
- RPS27 (ribosomal protein S27)
- RPS27A (ribosomal protein S27a)
- RPS3 (ribosomal protein S3)
- RPS3A (ribosomal protein S3A)
- RPS4X (ribosomal protein S4 X-linked)
- RPS5 (ribosomal protein S5)
- RPS7 (ribosomal protein S7)
- RPS8 (ribosomal protein S8)
- RPS9 (ribosomal protein S9)
- RPSA (ribosomal protein SA)
- SLC25A4 (solute carrier family 25 member 4)
- SLC25A5 (solute carrier family 25 member 5)
- SLC25A6 (solute carrier family 25 member 6)
- SRP14 (signal recognition particle 14)
- SSB (small RNA binding exonuclease protection factor La)
- TSR1 (TSR1 ribosome maturation factor)
- TUFM (Tu translation elongation factor, mitochondrial)
- YBX1 (Y-box binding protein 1)

Set: RPL31
